Organism: Arabidopsis thaliana
Source: Gene Ontology annotations
Aspect: biological process
Evidence codes: IBA biological aspect of ancestor; IEA electronic annotation

Genes annotated directly (3):
- ARGAH1 (arginase): involved in, IEA
- ARGAH2 (Arginase/deacetylase superfamily protein): involved in, IEA
- AT4G24830 (arginosuccinate synthase family): involved in, IBA

GO term: urea cycle
The sequence of reactions by which arginine is synthesized from ornithine, then cleaved to yield urea and regenerate ornithine. The overall reaction equation is NH3 + CO2 + aspartate + 3 ATP + 2 H2O = urea + fumarate + 2 ADP + 2 phosphate + AMP + diphosphate.
Identifier: GO:0000050
Synonyms: ornithine cycle; urea biosynthesis; urea biosynthetic process
Parent terms: is a biosynthetic process; is a urea metabolic process
